Organism: Mus musculus
Source: MSigDB 2026.2.Mm, Mammalian Phenotype Ontology

Members (9):
Corin, Nppa, Cyp2c23, Scnn1b, Nedd4l, Gata5, Klhl3, Map3k15, Cyp4a10

Gene list: MP_SALT_SENSITIVE_HYPERTENSION
sustained high blood pressure that is maintained with a normal or increase in the amount of salt consumed in the diet; blood pressure may return to normotensive with a low salt diet
Exact source: MP:0004217
